Organism: Homo sapiens
Source: Enrichr library Rare Diseases AutoRIF Gene Lists
Set type: genes associated with a disease
Resource: https://amp.pharm.mssm.edu/geneshot/

Genes (237):
MDM2, DNMT1, GSTP1, RPA2, ASF1A, CDK2, TCF3, CPD, DMD, SP100, WRN, CDKN1B, SIL1, DDX11, RNF20, TOPBP1, CASP3, MGMT, FOXM1, FANCA, PIF1, ELAVL1, SMAD3, XPC, APOE,
EXO1, CEBPA, TRRAP, AICDA, XRCC6, PIK3CB, OSCAR, CD40, APTX, E2F1, SRC, MKI67, HIF1A, SOX2, TNF, NODAL, FANCF, MCM8, IKZF1, IL2, CD2, KPNA2, RPA1, HSPA4, MMP2,
BRIP1, CHM, ARID5B, NUCLEOLIN, MLH1, XRCC5, EIF4E, AFP, RAD54L, ATMIN, AGO2, NOX4, FANCD2, TWIST1, CDS1, UCN, SMARCA4, RRAD, PML, EIF2B2, BCAR1, NHEJ1, H2AX, TCOF1, SKP2,
NBN, GALC, MNT, CTCF, RAG2, TP53BP1, TP53, MCPH1, ERG, DCLRE1B, DMC1, MCM9, NPS, ARID4B, AHNAK, BDNF, MTHFR, SMAD7, CDK4, IDE, SYK, RUNX2, E2F2, PCNA, BID,
ATF2, PAM, PARP1, OGT, CASP7, TREX2, SFN, RFC2, CD4, TPP1, SMS, HSP90AA1, MYC, SIRT1, HCK, ATR, CD55, SCT, PDGFRB, KLF4, FANCC, XRCC3, MTOR, HSPA14, PTEN,
TOP2A, CBLIF, CD40LG, SMARCA2, CCNB1, RAD51, SALL4, RECK, CDKN1A, AKT1, SMARCD1, USP28, CHEK2, GGH, FANCB, MAPKAP1, RAD18, CHEK1, IDH1, RICTOR, RAD50, MDM4, LCK, CD59, CD5,
FAS, GSTT1, ATF3, TMPRSS2, RAD52, GFAP, MSH2, FAU, SSBP1, HCAR1, HOXB13, RAG1, RNF168, IFI16, PLK1, DCLRE1C, BAX, ALK, PRKDC, FGFR3, NQO1, MIB1, BRCA2, RBBP8, XRCC4,
NLRP2, LIG3, ENDOU, RAD54B, KAT5, PIR, TRIM28, ATM, LIG4, PI3, CDC25A, SEMA3A, TRIP13, CRK, CDC25C, C2, IGF1R, TEX11, CD48, HCCS, MAL, MSH6, ERBB2, CD28, MDC1,
MBP, FGF2, BIRC6, LIG1, MAPKAPK2, CDKN2D, TERT, UNG, NES, FANCG, TERF2, MRE11, RELA, POT1, XRCC2, PPARG, DDIT3, XRCC1, CEBPE, COIL, GSK3B, TDP1, TOP1, CD7, PMS2,
BRCA1, BPTF, CDKN2A, BLM, APC, FOS, REN, RNF8, SMC3, KIZ, CASP8, PNP

Set: Nijmegen breakage syndrome
